# natural killer cell mediated immunity

Organism: Sus scrofa
Source: Gene Ontology annotations
Aspect: biological process
Evidence codes: IBA biological aspect of ancestor; IEA electronic annotation

The promotion of an immune response by natural killer cells through direct recognition of target cells or through the release of cytokines.

Genes annotated directly (5):
- TYROBP (transmembrane immune signaling adaptor TYROBP): involved in, IEA
- LOC106507518 (natural killer cells antigen CD94): involved in, IBA
- KLRD1 (killer cell lectin like receptor D1): involved in, IBA; IEA
- LOC100519314 (killer cell lectin-like receptor subfamily E member 1): involved in, IBA
- LOC100523789 (NKG2-A/NKG2-B type II integral membrane protein): involved in, IBA

Further genes annotated to more specific terms (20):
- A0A287B6K9
- A0A287A642
- LOC106508817 (retinoic acid early transcript 1E-like)
- PIK3R1 (phosphoinositide-3-kinase regulatory subunit 1)
- LOC100521998 (retinoic acid early transcript 1E-like)
- VAV1 (vav guanine nucleotide exchange factor 1)
- GZMB (granzyme B)
- CD226 (CD226 molecule)
- KIF5B (kinesin family member 5B)
- PVR (PVR cell adhesion molecule)
- ULBP1 (UL16 binding protein 1)
- PLEKHM2 (pleckstrin homology and RUN domain containing M2)
- A0A286ZLI7
- CORO1A (coronin 1A)
- KLRK1 (killer cell lectin like receptor K1)
- PIK3CB (phosphatidylinositol-4,5-bisphosphate 3-kinase catalytic subunit beta)
- VAMP7 (vesicle associated membrane protein 7)
- CD2 (CD2 molecule)
- CEBPG (CCAAT enhancer binding protein gamma)
- NFKBIZ (NFKB inhibitor zeta)

Identifier: GO:0002228
Synonyms: NK cell mediated immunity
Parent terms: is a lymphocyte mediated immunity; is a innate immune response
Child terms with annotated genes: natural killer cell mediated cytotoxicity (20)
